Organism: Homo sapiens
Source: DSigDB
Evidence: approved drug, ChEMBL activity

Targets (1):
- CHRM3 (cholinergic receptor muscarinic 3)

Compound: Umeclidinium bromide
